Organism: Homo sapiens
Source: Probes & Drugs

Targets (5):
- CXCR1 (C-X-C motif chemokine receptor 1): cellular pActivity 7.66
- HDAC6 (histone deacetylase 6): biochemical pActivity 6.21
- CXCR2 (C-X-C motif chemokine receptor 2): antagonist; biochemical pActivity 7.7; cellular pActivity 7.52
- MEN1 (menin 1): biochemical pActivity 4.9
- KMT2A (lysine methyltransferase 2A): biochemical pActivity 4.9

Compound: SB 225002
